Relations of Homo sapiens MRPL58 in MSigDB transcription factor motif sets, through Pathway Commons

MRPL58 has its expression controlled by PITX2; TAL1; TCF3; TCF4.